# activation of innate immune response

Organism: Homo sapiens
Source: Harmonizome dataset GO Biological Process Annotations 2015
Set type: biological process

Any process that initiates an innate immune response. Innate immune responses are defense responses mediated by germline encoded components that directly recognize components of potential pathogens. Examples of this process include activation of the hypersensitive response of Arabidopsis thaliana and activation of any NOD or TLR signaling pathway in vertebrate species. (Gene Ontology, GO_0002218)

Genes (149):
- ADAM8 (ADAM metallopeptidase domain 8)
- AIM2 (absent in melanoma 2)
- ATF1 (activating transcription factor 1)
- ATF2 (activating transcription factor 2)
- BCL10 (BCL10 immune signaling adaptor)
- BIRC2 (baculoviral IAP repeat containing 2)
- BIRC3 (baculoviral IAP repeat containing 3)
- BTK (Bruton tyrosine kinase)
- CARD9 (caspase recruitment domain family member 9)
- CASP8 (caspase 8)
- CD14 (CD14 molecule)
- CD36 (CD36 molecule (CD36 blood group))
- CD86 (CD86 molecule)
- CDK1 (cyclin dependent kinase 1)
- CGAS (cyclic GMP-AMP synthase)
- CHUK (component of inhibitor of nuclear factor kappa B kinase complex)
- CLEC7A (C-type lectin domain containing 7A)
- CNPY3 (canopy FGF signaling regulator 3)
- COLEC12 (collectin subfamily member 12)
- CREB1 (cAMP responsive element binding protein 1)
- CTSB (cathepsin B)
- CTSK (cathepsin K)
- CTSL (cathepsin L)
- CTSS (cathepsin S)
- CYLD (CYLD lysine 63 deubiquitinase)
- DMBT1 (deleted in malignant brain tumors 1)
- DUSP3 (dual specificity phosphatase 3)
- DUSP4 (dual specificity phosphatase 4)
- DUSP6 (dual specificity phosphatase 6)
- DUSP7 (dual specificity phosphatase 7)
- ELK1 (ETS transcription factor ELK1)
- FADD (Fas associated via death domain)
- FCN1 (ficolin 1)
- FFAR2 (free fatty acid receptor 2)
- FOS (Fos proto-oncogene, AP-1 transcription factor subunit)
- HCK (HCK proto-oncogene, Src family tyrosine kinase)
- HSP90B1 (heat shock protein 90 beta family member 1)
- HSPD1 (heat shock protein family D (Hsp60) member 1)
- IFI16 (interferon gamma inducible protein 16)
- IFIH1 (interferon induced with helicase C domain 1)
- IKBKB (inhibitor of nuclear factor kappa B kinase subunit beta)
- IKBKE (inhibitor of nuclear factor kappa B kinase subunit epsilon)
- IKBKG (inhibitor of nuclear factor kappa B kinase regulatory subunit gamma)
- IRAK1 (interleukin 1 receptor associated kinase 1)
- IRAK2 (interleukin 1 receptor associated kinase 2)
- IRAK3 (interleukin 1 receptor associated kinase 3)
- IRAK4 (interleukin 1 receptor associated kinase 4)
- IRF3 (interferon regulatory factor 3)
- IRF7 (interferon regulatory factor 7)
- ITCH (itchy E3 ubiquitin protein ligase)
- ITGAM (integrin subunit alpha M)
- ITGB2 (integrin subunit beta 2)
- JUN (Jun proto-oncogene, AP-1 transcription factor subunit)
- LBP (lipopolysaccharide binding protein)
- LGMN (legumain)
- LSM14A (LSM14A mRNA processing body assembly factor)
- LY96 (lymphocyte antigen 96)
- MAP2K1 (mitogen-activated protein kinase kinase 1)
- MAP2K2 (mitogen-activated protein kinase kinase 2)
- MAP2K3 (mitogen-activated protein kinase kinase 3)
- MAP2K4 (mitogen-activated protein kinase kinase 4)
- MAP2K6 (mitogen-activated protein kinase kinase 6)
- MAP2K7 (mitogen-activated protein kinase kinase 7)
- MAP3K1 (mitogen-activated protein kinase kinase kinase 1)
- MAP3K7 (mitogen-activated protein kinase kinase kinase 7)
- MAPK1 (mitogen-activated protein kinase 1)
- MAPK10 (mitogen-activated protein kinase 10)
- MAPK11 (mitogen-activated protein kinase 11)
- MAPK14 (mitogen-activated protein kinase 14)
- MAPK3 (mitogen-activated protein kinase 3)
- MAPK7 (mitogen-activated protein kinase 7)
- MAPK8 (mitogen-activated protein kinase 8)
- MAPK9 (mitogen-activated protein kinase 9)
- MAPKAPK2 (MAPK activated protein kinase 2)
- MAPKAPK3 (MAPK activated protein kinase 3)
- MARCO (macrophage receptor with collagenous structure)
- MAVS (mitochondrial antiviral signaling protein)
- MEF2A (myocyte enhancer factor 2A)
- MEF2C (myocyte enhancer factor 2C)
- MYD88 (MYD88 innate immune signal transduction adaptor)
- NFKB1 (nuclear factor kappa B subunit 1)
- NFKB2 (nuclear factor kappa B subunit 2)
- NFKBIA (NFKB inhibitor alpha)
- NFKBIB (NFKB inhibitor beta)
- NLRC4 (NLR family CARD domain containing 4)
- NOD1 (nucleotide binding oligomerization domain containing 1)
- NOD2 (nucleotide binding oligomerization domain containing 2)
- OTULIN (OTU deubiquitinase with linear linkage specificity)
- PELI1 (pellino E3 ubiquitin protein ligase 1)
- PELI2 (pellino E3 ubiquitin protein ligase family member 2)
- PGLYRP1 (peptidoglycan recognition protein 1)
- PGLYRP2 (peptidoglycan recognition protein 2)
- PGLYRP3 (peptidoglycan recognition protein 3)
- PGLYRP4 (peptidoglycan recognition protein 4)
- PIK3AP1 (phosphoinositide-3-kinase adaptor protein 1)
- PIK3C3 (phosphatidylinositol 3-kinase catalytic subunit type 3)
- PIK3R4 (phosphoinositide-3-kinase regulatory subunit 4)
- PPP2R5D (protein phosphatase 2 regulatory subunit B'delta)
- PRKCE (protein kinase C epsilon)
- PYCARD (PYD and CARD domain containing)
- REG3G (regenerating family member 3 gamma)
- RELA (RELA proto-oncogene, NF-kB subunit)
- RFTN1 (raftlin, lipid raft linker 1)
- RIGI (RNA sensor RIG-I)
- RIPK1 (receptor interacting serine/threonine kinase 1)
- RIPK2 (receptor interacting serine/threonine kinase 2)
- RIPK3 (receptor interacting serine/threonine kinase 3)
- RPS27A (ribosomal protein S27a)
- RPS6KA1 (ribosomal protein S6 kinase A1)
- RPS6KA2 (ribosomal protein S6 kinase A2)
- RPS6KA3 (ribosomal protein S6 kinase A3)
- RPS6KA5 (ribosomal protein S6 kinase A5)
- S100A14 (S100 calcium binding protein A14)
- SARM1 (sterile alpha and TIR motif containing 1)
- SIN3A (SIN3 transcription regulator family member A)
- STING1 (stimulator of interferon response cGAMP interactor 1)
- TAB1 (TGF-beta activated kinase 1 (MAP3K7) binding protein 1)
- TAB2 (TGF-beta activated kinase 1 (MAP3K7) binding protein 2)
- TAB3 (TGF-beta activated kinase 1 (MAP3K7) binding protein 3)
- TANK (TRAF family member associated NFKB activator)
- TBK1 (TANK binding kinase 1)
- TICAM1 (TIR domain containing adaptor molecule 1)
- TIRAP (TIR domain containing adaptor protein)
- TLR1 (toll like receptor 1)
- TLR10 (toll like receptor 10)
- TLR2 (toll like receptor 2)
- TLR3 (toll like receptor 3)
- TLR4 (toll like receptor 4)
- TLR5 (toll like receptor 5)
- TLR6 (toll like receptor 6)
- TLR7 (toll like receptor 7)
- TLR8 (toll like receptor 8)
- TLR9 (toll like receptor 9)
- TNFAIP3 (TNF alpha induced protein 3)
- TNIP1 (TNFAIP3 interacting protein 1)
- TNIP2 (TNFAIP3 interacting protein 2)
- TNIP3 (TNFAIP3 interacting protein 3)
- TRAF3 (TNF receptor associated factor 3)
- TRAF6 (TNF receptor associated factor 6)
- TRIL (TLR4 interactor with leucine rich repeats)
- TRIM5 (tripartite motif containing 5)
- UBA52 (ubiquitin A-52 residue ribosomal protein fusion product 1)
- UBB (ubiquitin B)
- UBC (ubiquitin C)
- UBE2D1 (ubiquitin conjugating enzyme E2 D1)
- UBE2D2 (ubiquitin conjugating enzyme E2 D2)
- UBE2D3 (ubiquitin conjugating enzyme E2 D3)
- UBE2N (ubiquitin conjugating enzyme E2 N)
- UNC93B1 (unc-93B1 regulator of TLR signaling)

Link: http://amigo.geneontology.org/amigo/term/GO:0002218
